LHX3 (Homo sapiens): relations recorded in curated interaction databases

LHX3 interacts with ABI2 (IntAct/BioGRID) [PMID 32296183]; ACTBL2 (IntAct) [PMID 35140242]; ACTN3 (IntAct/BioGRID) [PMID 32296183]; AIF1L (IntAct/BioGRID) [PMID 32296183]; ANKRD45 (IntAct/BioGRID) [PMID 32296183]; ANP32A (BioGRID) [PMID 23861948]; ARID1A (IntAct/BioGRID) [PMID 35140242]; ARID1B (IntAct/BioGRID) [PMID 35140242]; ARID2 (IntAct/BioGRID) [PMID 35140242]; ARID3A (IntAct/BioGRID) [PMID 35140242]; ATP2A1 (BioGRID) [PMID 33961781]; ATP6V1G1 (IntAct/BioGRID) [PMID 32296183]; ATXN1 (IntAct/BioGRID) [PMID 35140242]; ATXN1L (IntAct/BioGRID) [PMID 35140242]; ATXN3 (BioGRID) [PMID 23861948]; BCL7B (IntAct/BioGRID) [PMID 35140242]; BCL9 (IntAct/BioGRID) [PMID 35140242]; BCOR (IntAct/BioGRID) [PMID 35140242]; BRD7 (IntAct/BioGRID) [PMID 35140242]; BRMS1L (BioGRID) [PMID 33961781]; BYSL (IntAct/BioGRID) [PMID 32296183]; C2CD6 (IntAct/BioGRID) [PMID 32296183]; C7orf50 (IntAct/BioGRID) [PMID 35140242]; CCDC146 (IntAct/BioGRID) [PMID 32296183]; CCDC6 (IntAct/BioGRID) [PMID 32296183].
LHX3 interacts with CDC23 (IntAct/BioGRID) [PMID 32296183]; CDK3 (IntAct/BioGRID) [PMID 32296183]; CHD7 (IntAct/BioGRID) [PMID 35140242]; CIC (IntAct/BioGRID) [PMID 35140242]; CITED2 (BioGRID/HPRD) [PMID 10593900]; CKS1B (IntAct/BioGRID) [PMID 32296183]; CLCNKA (IntAct/BioGRID) [PMID 32296183]; CPNE7 (IntAct/BioGRID) [PMID 32296183]; CPVL (IntAct/BioGRID) [PMID 35140242]; CREBBP (IntAct/BioGRID) [PMID 35140242]; CSNK2A1 (IntAct/BioGRID) [PMID 32296183]; CUX1 (IntAct/BioGRID) [PMID 35140242]; CWF19L2 (IntAct/BioGRID) [PMID 32296183]; DCC (BioGRID) [PMID 33961781]; DDX27 (IntAct/BioGRID) [PMID 35140242]; DDX56 (IntAct/BioGRID) [PMID 35140242]; DPF1 (IntAct/BioGRID) [PMID 35140242]; DPF2 (IntAct/BioGRID) [PMID 35140242]; E2F6 (IntAct/BioGRID) [PMID 35140242]; EHMT1 (IntAct/BioGRID) [PMID 35140242]; EHMT2 (IntAct/BioGRID) [PMID 35140242]; ENKD1 (IntAct/BioGRID) [PMID 32296183]; FAIM (IntAct/BioGRID) [PMID 32296183]; FAM124B (IntAct/BioGRID) [PMID 32296183]; FAM221A (IntAct/BioGRID) [PMID 32296183].
LHX3 interacts with FIGLA (IntAct/BioGRID) [PMID 32296183]; FOXK1 (IntAct/BioGRID) [PMID 35140242]; FOXP1 (IntAct/BioGRID) [PMID 35140242]; FOXP4 (IntAct/BioGRID) [PMID 35140242]; GABPA (IntAct/BioGRID) [PMID 35140242]; GAS2L2 (IntAct/BioGRID) [PMID 32296183]; GAS8 (IntAct/BioGRID) [PMID 32296183]; GATAD1 (IntAct/BioGRID) [PMID 35140242]; GCM2 (IntAct/BioGRID) [PMID 32296183]; GSE1 (BioGRID) [PMID 33961781]; GTPBP4 (IntAct/BioGRID) [PMID 35140242]; GUCD1 (IntAct/BioGRID) [PMID 32296183]; HAL (IntAct/BioGRID) [PMID 35140242]; HIRA (IntAct/BioGRID) [PMID 35140242]; HIVEP1 (IntAct/BioGRID) [PMID 35140242]; HOXC5 (IntAct/BioGRID) [PMID 32296183]; HOXC8 (IntAct/BioGRID) [PMID 32296183]; IFT172 (BioGRID/HPRD) [PMID 10788441]; IKZF5 (IntAct/BioGRID) [PMID 35140242]; INCA1 (IntAct/BioGRID) [PMID 32296183]; INO80 (IntAct/BioGRID) [PMID 35140242]; INSC (IntAct/BioGRID) [PMID 32296183]; INTS4 (IntAct/BioGRID) [PMID 32296183]; IQUB (IntAct/BioGRID) [PMID 32296183]; ISL1 (BioGRID/HPRD) [PMID 9452425].
LHX3 interacts with ISL2 (IntAct/BioGRID/HPRD) [PMID 9452425, 33961781, 35140242]; KANK2 (IntAct/BioGRID) [PMID 32296183]; KDM2B (IntAct/BioGRID) [PMID 35140242]; KDM6A (IntAct/BioGRID) [PMID 35140242]; KLHL38 (IntAct/BioGRID) [PMID 32296183]; KMT2C (IntAct/BioGRID) [PMID 35140242]; KMT2D (IntAct/BioGRID) [PMID 35140242]; KRT3 (IntAct/BioGRID) [PMID 32296183]; L3MBTL2 (IntAct/BioGRID) [PMID 35140242]; LDB1 (IntAct/BioGRID/HPRD) [PMID 12642495, 32296183, 33961781, 35140242]; LHX1 (BioGRID) [PMID 9452425]; LHX4 (IntAct) [PMID 27820671]; LMX1A (BioGRID) [PMID 9452425]; MAPK9 (IntAct/BioGRID) [PMID 32296183]; MEF2D (IntAct/BioGRID) [PMID 35140242]; MGA (IntAct/BioGRID) [PMID 35140242]; MIDEAS (IntAct/BioGRID) [PMID 35140242]; MNX1 (IntAct/BioGRID) [PMID 35140242]; MORC4 (IntAct/BioGRID) [PMID 35140242]; MYBL2 (IntAct/BioGRID) [PMID 35140242]; NCOR1 (IntAct/BioGRID) [PMID 35140242]; NCOR2 (IntAct/BioGRID) [PMID 35140242]; NFIA (IntAct/BioGRID) [PMID 35140242]; NFIB (IntAct/BioGRID) [PMID 35140242]; NFIC (IntAct/BioGRID) [PMID 35140242].
LHX3 interacts with NFKBID (IntAct/BioGRID) [PMID 32296183]; NFRKB (IntAct/BioGRID) [PMID 35140242]; NIPBL (IntAct/BioGRID) [PMID 35140242]; NR2C1 (IntAct/BioGRID) [PMID 35140242]; NR2C2 (IntAct/BioGRID) [PMID 35140242]; NRDE2 (IntAct/BioGRID) [PMID 32296183]; NRF1 (IntAct/BioGRID) [PMID 32296183]; NUDT22 (IntAct/BioGRID) [PMID 32296183]; OCRL (IntAct/BioGRID) [PMID 32296183]; PARP11 (IntAct/BioGRID) [PMID 32296183]; PARVG (IntAct/BioGRID) [PMID 32296183]; PAX5 (BioGRID) [PMID 35140242]; PAXIP1 (IntAct/BioGRID) [PMID 35140242]; PBRM1 (IntAct/BioGRID) [PMID 35140242]; PCGF6 (IntAct/BioGRID) [PMID 35140242]; PHF10 (IntAct/BioGRID) [PMID 35140242]; PLXNC1 (BioGRID) [PMID 33961781]; PNMA5 (IntAct/BioGRID) [PMID 32296183]; POGZ (IntAct/BioGRID) [PMID 35140242]; PRKAB2 (IntAct/BioGRID) [PMID 32296183]; PRR12 (IntAct/BioGRID) [PMID 35140242]; PSMB1 (IntAct/BioGRID) [PMID 32296183]; PSORS1C2 (IntAct/BioGRID) [PMID 32296183]; PYGO2 (IntAct/BioGRID) [PMID 35140242]; QRICH1 (IntAct/BioGRID) [PMID 32296183].
LHX3 interacts with RBBP5 (IntAct/BioGRID) [PMID 35140242]; RCOR3 (IntAct/BioGRID) [PMID 32296183]; RHBDF1 (IntAct/BioGRID) [PMID 32296183]; RING1 (IntAct/BioGRID) [PMID 35140242]; RLIM (BioGRID/HPRD) [PMID 10431247, 11882901]; RUNX1T1 (IntAct/BioGRID) [PMID 32296183]; SALL1 (IntAct/BioGRID) [PMID 35140242]; SAT1 (IntAct/BioGRID) [PMID 32296183]; SATB2 (IntAct/BioGRID) [PMID 35140242]; SCNM1 (IntAct/BioGRID) [PMID 32296183]; SH2D1A (IntAct/BioGRID) [PMID 32296183]; SIX4 (IntAct/BioGRID) [PMID 35140242]; SMARCA2 (IntAct/BioGRID) [PMID 35140242]; SMARCD1 (IntAct/BioGRID) [PMID 35140242]; SMARCD2 (IntAct/BioGRID) [PMID 35140242]; SMC3 (IntAct/BioGRID) [PMID 35140242]; SNRNP25 (IntAct/BioGRID) [PMID 32296183]; SOX5 (IntAct/BioGRID) [PMID 35140242]; SS18L1 (IntAct/BioGRID) [PMID 35140242]; SSBP2 (BioGRID) [PMID 33961781]; SSBP3 (IntAct/BioGRID) [PMID 33961781, 35140242]; SSBP4 (IntAct/BioGRID) [PMID 33961781, 35140242]; SUDS3 (BioGRID) [PMID 33961781]; TAF1 (BioGRID) [PMID 23861948]; TAF1L (IntAct/BioGRID) [PMID 35140242].
LHX3 interacts with TCEANC (IntAct/BioGRID) [PMID 32296183]; TCF20 (IntAct/BioGRID) [PMID 35140242]; TEX14 (IntAct/BioGRID) [PMID 32296183]; TLE1 (IntAct/BioGRID) [PMID 35140242]; TLE5 (IntAct/BioGRID) [PMID 32296183, 35140242]; TRIM24 (IntAct/BioGRID) [PMID 35140242]; TRPS1 (IntAct/BioGRID) [PMID 35140242]; TSEN54 (IntAct/BioGRID) [PMID 32296183]; TSKS (BioGRID) [PMID 33961781]; TSPY2 (BioGRID) [PMID 33961781]; TSSK3 (IntAct/BioGRID) [PMID 32296183]; UBTFL1 (IntAct/BioGRID) [PMID 32296183]; USP2 (IntAct/BioGRID) [PMID 32296183]; VEZF1 (IntAct/BioGRID) [PMID 32296183]; YY1 (IntAct/BioGRID) [PMID 32296183, 35140242]; ZEB2 (IntAct/BioGRID) [PMID 35140242]; ZFHX4 (IntAct/BioGRID) [PMID 35140242]; ZHX1 (IntAct/BioGRID) [PMID 35140242]; ZHX2 (IntAct/BioGRID) [PMID 35140242]; ZNF354C (BioGRID) [PMID 32296183]; ZNF417 (IntAct/BioGRID) [PMID 32296183]; ZNF512 (IntAct/BioGRID) [PMID 35140242]; ZNF512B (IntAct/BioGRID) [PMID 35140242]; ZNF574 (IntAct/BioGRID) [PMID 32296183]; ZNF587 (IntAct/BioGRID) [PMID 32296183].
LHX3 interacts with ZNF609 (IntAct/BioGRID) [PMID 35140242]; ZNF644 (IntAct/BioGRID) [PMID 35140242]; ZNF76 (IntAct/BioGRID) [PMID 32296183].